metal resistance: increased (sodium arsenite)
Saccharomyces cerevisiae S288C, Saccharomyces Genome Database phenotype annotations

Parent terms: is a metal resistance: increased

Genes whose perturbation gives this phenotype (1):
- FPS1 (Fps1p): null, classical genetics PMID:16885417
